Organism: Homo sapiens
Source: Enrichr library Jensen COMPARTMENTS
Set type: proteins located in a subcellular compartment
Resource: http://compartments.jensenlab.org/

Genes (83):
AGO1, AKT1, ASNS, ATF4, BMP15, BZW2, CSNK2A1, DAOA, DECR1, DPYSL2, DRD3, DYRK1A, DYRK2, EEF1A1, EEF1B2, EEF2, EIF1, EIF2AK1, EIF2AK4, EIF2B1, EIF2B2, EIF2B3, EIF2B4, EIF2B5, EIF2S1,
EIF2S2, EIF2S3, EIF3B, EIF3F, EIF4A1, EIF4A2, EIF4B, EIF4E, EIF4EBP1, EIF4G1, EIF5, EIF5B, ELF2, FIGLA, FRAT1, GAK, GCDH, GCN1, GNAZ, HIP1R, HIVEP3, HNRNPH1, IGF1, IMPA2, INHA,
INS, IPO13, MRI1, MTOR, NDUFV2, NGDN, NOBOX, NOS1AP, NRF1, NRG1, PAEP, PDIA6, PDLIM5, PER3, PIAS2, PIK3C3, PIP4K2A, PPP1R15A, PPP6C, RALY, RGS2, RGS4, RPS17, RPS6, RPS6KB1,
SH3GL1, SLC24A5, TRIP10, TRMT61A, TSFM, USP24, XPO5, XPOT

Gene list: Eukaryotic translation initiation factor 2B complex
